USP20 (Homo sapiens): relations recorded in curated interaction databases

USP20 interacts with ACADM (IntAct/BioGRID) [PMID 19615732]; ADRB1 (BioGRID) [PMID 30538132]; ADRB2 (BioGRID) [PMID 23166351, 25666616]; AGR2 (BioGRID) [PMID 32296183]; ALAS1 (IntAct/BioGRID) [PMID 25416956]; APBA2 (IntAct/BioGRID) [PMID 19615732, 28514442, 32296183, 33961781]; ARID5A (BioGRID) [PMID 32296183]; ARRB2 (BioGRID) [PMID 30354204]; ASCL1 (BioGRID) [PMID 32296183]; ATAD3B (IntAct/BioGRID) [PMID 19615732]; ATP6AP2 (IntAct/BioGRID) [PMID 19615732]; ATP6V1G2 (BioGRID) [PMID 32296183]; ATR (BioGRID) [PMID 25326330]; AURKA (BioGRID) [PMID 33669244]; BEND5 (IntAct/BioGRID) [PMID 25416956]; BEND7 (IntAct/BioGRID) [PMID 25416956, 32296183]; BRPF1 (BioGRID) [PMID 32296183]; C1QTNF2 (BioGRID) [PMID 32296183]; CALM1 (BioGRID) [PMID 19615732]; CALM2 (IntAct/BioGRID) [PMID 19615732]; CALM3 (BioGRID) [PMID 19615732]; CASP10 (HPRD) [PMID 12527898]; CASP8 (HPRD) [PMID 12527898]; CBX7 (IntAct/BioGRID) [PMID 21282530, 24981860, 26186194, 28514442, 33961781]; CCNL2 (BioGRID) [PMID 32296183].
USP20 interacts with CCP110 (BioGRID) [PMID 23486064]; CDK2AP1 (BioGRID) [PMID 32296183]; CFLAR (HPRD) [PMID 11965497]; CLSPN (BioGRID) [PMID 25326330, 25355518]; CRAMP1 (IntAct/BioGRID) [PMID 28514442, 33961781]; CTAG1A (BioGRID) [PMID 32296183]; CTAG1B (BioGRID) [PMID 32296183]; CTNNB1 (BioGRID) [PMID 30323974]; DBNL (IntAct/BioGRID) [PMID 26186194, 28514442, 33961781]; DEDD (HPRD) [PMID 11965497]; DERL1 (BioGRID) [PMID 34079125]; DIO2 (BioGRID/HPRD) [PMID 12865408]; DUSP16 (BioGRID) [PMID 33961781]; ECI2 (IntAct/BioGRID) [PMID 19615732]; EIF3C (IntAct/BioGRID) [PMID 19615732]; EIF3E (IntAct/BioGRID) [PMID 19615732]; ELOVL5 (BioGRID) [PMID 34079125]; EMD (BioGRID) [PMID 34079125]; ENKD1 (BioGRID) [PMID 32296183]; EPAS1 (BioGRID) [PMID 32296183]; ERAP1 (IntAct/BioGRID) [PMID 30021884]; F8 (BioGRID) [PMID 26839314]; FATE1 (IntAct/BioGRID) [PMID 25416956, 32296183]; FBXW7 (BioGRID) [PMID 29346117]; FECH (IntAct/BioGRID) [PMID 19615732].
USP20 interacts with FTO (BioGRID) [PMID 32296183]; GPRASP2 (BioGRID) [PMID 32296183]; GPRASP3 (BioGRID) [PMID 32296183]; GPT2 (IntAct/BioGRID) [PMID 19615732]; GTF2IRD1 (BioGRID) [PMID 26275350]; GTF3C3 (HPRD) [PMID 11965497]; HAND2 (BioGRID) [PMID 32296183]; HERC2 (IntAct/BioGRID) [PMID 19615732, 25326330, 25355518, 25476789, 29426014, 30279242]; HERC2P2 (BioGRID) [PMID 19615732]; HIF1A (BioGRID) [PMID 15776016]; HSD17B11 (BioGRID) [PMID 34079125]; HSF2BP (BioGRID) [PMID 32296183]; IHO1 (IntAct/BioGRID) [PMID 25416956, 32296183]; IRAK1BP1 (BioGRID) [PMID 32296183]; ITGB3BP (BioGRID) [PMID 32296183]; KCNF1 (BioGRID) [PMID 33961781]; KLHL20 (BioGRID) [PMID 32296183]; LMNA (BioGRID) [PMID 24623722]; LRRC59 (IntAct/BioGRID) [PMID 19615732]; MAGEA11 (IntAct/BioGRID) [PMID 25416956]; MAP7D1 (IntAct/BioGRID) [PMID 19615732]; MAP7D2 (IntAct/BioGRID) [PMID 28514442, 33961781]; MAPK6 (BioGRID) [PMID 28167606]; MBD3L1 (BioGRID) [PMID 32296183]; MCCD1 (BioGRID) [PMID 32296183].
USP20 interacts with MDFI (IntAct/BioGRID) [PMID 25416956, 32296183]; MEOX2 (BioGRID) [PMID 32296183]; MRPL28 (BioGRID) [PMID 32296183]; MYO1A (IntAct/BioGRID) [PMID 19615732]; MYO1C (IntAct/BioGRID) [PMID 19615732]; N4BP3 (IntAct/BioGRID) [PMID 19615732]; NEURL4 (IntAct/BioGRID) [PMID 19615732, 23486064]; NUP153 (IntAct/BioGRID) [PMID 19615732]; OTULINL (BioGRID) [PMID 31056421]; PBX4 (BioGRID) [PMID 32296183]; PJA1 (BioGRID) [PMID 22626734]; PLA2G2A (BioGRID) [PMID 22118674]; PLEC (IntAct/BioGRID) [PMID 19615732]; PLEKHA7 (IntAct/BioGRID) [PMID 19615732]; PLK1 (IntAct/BioGRID) [PMID 19615732]; POLDIP3 (IntAct/BioGRID) [PMID 19615732]; PRKACA (BioGRID) [PMID 25666616]; PRKCI (HPRD) [PMID 17350623]; PRKCZ (BioGRID) [PMID 32354117]; PSMD11 (IntAct/BioGRID) [PMID 19615732]; PSMD12 (IntAct/BioGRID) [PMID 19615732]; PSMD6 (IntAct/BioGRID) [PMID 19615732]; PSMD7 (IntAct/BioGRID) [PMID 19615732]; RAD17 (IntAct/BioGRID) [PMID 19615732, 24923443]; RFC2 (IntAct/BioGRID) [PMID 19615732].
USP20 interacts with RFC3 (IntAct/BioGRID) [PMID 19615732]; RFC4 (IntAct/BioGRID) [PMID 19615732]; RGPD5 (IntAct/BioGRID) [PMID 19615732]; RGPD6 (IntAct/BioGRID) [PMID 19615732]; RIPK1 (BioGRID) [PMID 30354204]; RNF123 (BioGRID) [PMID 29676528]; RSPO4 (BioGRID) [PMID 32296183]; SAMD12 (BioGRID) [PMID 32296183]; SEC61B (BioGRID) [PMID 34079125]; SEC62 (BioGRID) [PMID 34079125]; SHARPIN (BioGRID) [PMID 30354204]; SNAI1 (BioGRID) [PMID 31911859]; SOX4 (BioGRID) [PMID 35405623]; SPAST (BioGRID) [PMID 35869491]; SPRY2 (IntAct/BioGRID) [PMID 25416956]; SQSTM1 (BioGRID) [PMID 32354117]; SRGAP2B (BioGRID) [PMID 32296183]; STIM1 (BioGRID) [PMID 34079125]; STING1 (BioGRID) [PMID 27801882, 30814308]; SUN2 (IntAct/BioGRID) [PMID 19615732]; SYTL4 (IntAct/BioGRID) [PMID 19615732]; TACR3 (BioGRID) [PMID 33961781]; TMEM134 (BioGRID) [PMID 33961781]; TNNI1 (BioGRID) [PMID 32296183]; TRAF2 (BioGRID) [PMID 30354204].
USP20 interacts with TRAF6 (BioGRID) [PMID 21525354, 26839314]; TRIB3 (BioGRID) [PMID 32296183]; TRIM23 (IntAct/BioGRID) [PMID 25416956, 30886144]; TTC19 (BioGRID) [PMID 32296183]; TTC23L (BioGRID) [PMID 32296183]; UBC (BioGRID) [PMID 29576527, 31278784]; UCHL3 (IntAct/BioGRID) [PMID 19615732]; ULK1 (BioGRID) [PMID 29487085]; USP15 (BioGRID) [PMID 22626734]; USP21 (IntAct/BioGRID) [PMID 19615732, 22626734]; USP28 (BioGRID) [PMID 22626734]; USP33 (BioGRID) [PMID 23486064]; VAPA (IntAct/BioGRID) [PMID 19615732, 28514442, 32296183, 33961781]; VAPB (IntAct/BioGRID) [PMID 19615732, 25416956, 28514442, 31515488, 32296183, 33961781]; VAX1 (BioGRID) [PMID 32296183]; VHL (BioGRID) [PMID 12056827]; VSX2 (IntAct/BioGRID) [PMID 26186194, 28514442, 33961781]; WASHC1 (BioGRID) [PMID 32296183]; ZBTB10 (BioGRID) [PMID 32296183]; ZFYVE26 (BioGRID) [PMID 32296183]; ZNF343 (BioGRID) [PMID 32296183]; ZNF408 (BioGRID) [PMID 32296183]; ZNF620 (BioGRID) [PMID 32296183]; ZNF770 (IntAct/BioGRID) [PMID 19615732]; ZXDB (BioGRID) [PMID 32296183].